Organism: Drosophila melanogaster
Source: FlyBase phenotype annotations (phenotypic class, or the anatomical structure affected)

Genes whose perturbation gives this phenotype (7):
- COX5A (Cytochrome c oxidase subunit 5A): COX5A<tend> (somatic clone) PMID:16326395
- CycE (Cyclin E): CycE<JP> (larval stage) PMID:9691043
- Dref (DNA replication-related element factor): Dref<CR2.UAS> (larval stage) PMID:9862973; Dref<CR3.UAS> (larval stage) PMID:9862973; Dref<CR1.UAS> (larval stage) PMID:9862973
- Dronc (Death regulator Nedd2-like caspase): Dronc<I24> (somatic clone) PMID:22555454; Dronc<I29> (somatic clone) PMID:22555454; Dronc<51> (somatic clone) PMID:22555454; 1 more
- Myb (Myb oncogene-like): Myb<ΔC.GMR> (larval stage) PMID:11847115
- Rbf (Retinoblastoma-family protein): Rbf<15aΔ> (somatic clone, third instar larval stage) PMID:19744473; Rbf<GMR.PD> (larval stage) PMID:9691043
- Uba1 (Ubiquitin activating enzyme 1): Uba1<B2> PMID:19366732; Uba1<B1> PMID:19366732

Further genes annotated to more specific terms (49):
- pnt (pointed)
- aos (argos)
- Rala (Ras-like protein A)
- rdx (roadkill)
- smo (smoothened)
- msk (moleskin)
- shg (shotgun)
- Vps25 (Vacuolar protein sorting 25)
- Delta (delta)
- peb (pebbled)
- gish (gilgamesh)
- ato (atonal)
- nmo (nemo)
- dgo (diego)
- sty (sprouty)
- msn (misshapen)
- lz (lozenge)
- S6kII (Ribosomal protein S6 kinase II)
- crb (crumbs)
- mbt (mushroom bodies tiny)
- wts (warts)
- svp (seven up)
- hh (hedgehog)
- Parp1 (Poly-(ADP-ribose) polymerase 1)
- Rho1 (Rho1)
- Ras85D (Ras oncogene at 85D)
- scrib (scribble)
- N (Notch)
- Dr (Drop)
- Pten (Phosphatase and tensin homolog)
- Jra (Jun-related antigen)
- usp (ultraspiracle)
- mask (multiple ankyrin repeats single KH domain)
- fzr (fizzy-related)
- sev::tor
- Vav (Vav guanine nucleotide exchange factor)
- aux (auxilin)
- ci (cubitus interruptus)
- lqf (liquid facets)
- rst (roughest)
- Myt1 (Myt1)
- ttk (tramtrack)
- sav (salvador)
- Egfr::tor
- sno (strawberry notch)
- Tsc1 (Tsc1)
- LanA (Laminin A)
- sdk (sidekick)
- Egfr (Epidermal growth factor receptor)

Phenotype: eye disc posterior to the morphogenetic furrow
Portion of the eye disc which is posterior to the morphogenetic furrow. It contains developing ommatidial clusters whose maturity increases with distance posterior to the furrow.
Identifier: FBbt:00007143
Parent terms: is a portion of tissue; part of eye disc
Child terms with annotated genes: ommatidial precursor cluster (51)
